# detoxification of cadmium ion

Organism: Rattus norvegicus
Source: Gene Ontology annotations
Aspect: biological process
Evidence codes: IEA electronic annotation; IMP mutant phenotype; ISO sequence orthology

Any process that reduces or removes the toxicity of cadmium ion. These may include transport of cadmium away from sensitive areas and to compartments or complexes whose purpose is sequestration of cadmium ion.

Genes annotated directly (2):
- Slc30a1 (solute carrier family 30 member 1): involved in, IMP PMID:16741752
- Mt3 (metallothionein 3): involved in, IEA; ISO

Further genes annotated to more specific terms (3):
- Abcb6 (ATP binding cassette subfamily B member 6)
- Slc11a1 (solute carrier family 11 member 1)
- Slc39a8 (solute carrier family 39 member 8)

Identifier: GO:0071585
Parent terms: is a detoxification of inorganic compound; part of stress response to cadmium ion
Child terms with annotated genes: cellular detoxification of cadmium ion (3)
